Disease: hereditary angioedema 7
Species: Rattus norvegicus
Database: Rat Genome Database disease ontology annotations
Description: A hereditary angioedema that is characterized by onset of recurrent episodic swelling of the face, lips, and oral mucosa in the second decade and that has material basis in heterozygous mutation in the MYOF gene on chromosome 10q24.33.
Identifier: DOID:0061393
Synonyms: HAE7; MYOF-RELATED CONDITION
Parent terms: is a hereditary angioedema
Evidence codes: ISO sequence orthology

Genes annotated directly (1):
- Myof (myoferlin): ISO from OMIM; ISO from ClinVar PMID:25741868
